GO term: inhibitory synapse
Species: Canis lupus familiaris
Database: Gene Ontology annotations
Description: A synapse in which an action potential in the presynaptic cell reduces the probability of an action potential occurring in the postsynaptic cell.
Identifier: GO:0060077
Parent terms: is a synapse
Aspect: cellular component
Evidence codes: IBA biological aspect of ancestor; IEA electronic annotation

Genes annotated directly (1):
- LHFPL4 (LHFPL tetraspan subfamily member 4): is active in, IBA | located in, IEA

Genes annotated directly: located in, IEA (6):
- DAG1 (dystroglycan 1)
- GABRA2 (gamma-aminobutyric acid type A receptor subunit alpha2)
- SLC32A1 (solute carrier family 32 member 1)
- GLRA1 (glycine receptor alpha 1)
- GAD1 (glutamate decarboxylase 1)
- IGSF21 (immunoglobin superfamily member 21)
